Relations of Homo sapiens SHROOM2 in curated interaction databases, through Pathway Commons

SHROOM2 interacts with ACE2 (IntAct/BioGRID) [PMID 34835087, 888800000366]; ATG16L1 (BioGRID) [PMID 37689310]; BCAR1 (IntAct) [PMID 28007913]; CDC5L (IntAct) [PMID 31413325]; CTDP1 (IntAct/BioGRID) [PMID 31240132]; DDX39A (BioGRID) [PMID 32393512]; DISC1 (IntAct) [PMID 31413325]; ESR2 (BioGRID) [PMID 29509190]; FYN (IntAct) [PMID 17474147]; GRB2 (IntAct) [PMID 17474147]; HNRNPL (BioGRID) [PMID 28611215]; MRPL12 (IntAct/BioGRID) [PMID 30021884]; NCK1 (IntAct) [PMID 17474147]; RPS6KA1 (BioGRID) [PMID 30726710]; SRC (IntAct) [PMID 17474147]; TIPARP (BioGRID) [PMID 35439318]; TRIM67 (BioGRID) [PMID 36215168]; TTC3 (IntAct) [PMID 35914814]; VIRMA (BioGRID) [PMID 29507755]; YWHAE (BioGRID) [PMID 17979178]; YWHAG (IntAct/BioGRID/HPRD) [PMID 15324660, 28514442, 33961781]; YWHAH (IntAct) [PMID 17979178].